Organism: Homo sapiens
Source: Harmonizome dataset HPO Gene-Disease Associations
Set type: phenotype
Association: gene-phenotype associations by mapping disease genes to disease phenotypes
Measurement: association by data aggregation

Genes (651):
EPCAM, OXCT1, SCO2, GP1BB, PROP1, SHANK3, PIK3CA, FOXE1, PMM2, GBA1, ITGB4, TRMU, BTK, LHX3, GNA11, OTX2, AIMP1, ACTA1, TNXB, NDUFAF5, DLD, RFXANK, IL6, MT-CO2, COL2A1,
TPM3, IL17F, MEFV, SLCO1B1, FSHR, CIITA, IDH2, NAGS, ALAD, MMACHC, GNS, SUCLG1, NEB, THRB, NKX2-1, BCOR, ACAT1, GUCY2C, TSFM, IGHM, DIS3L2, INSR, RFX5, LRIG2, TMPRSS15,
CPS1, GMPPB, TYMP, ETHE1, BDNF, L1CAM, IL21, SCN4A, DMPK, OPLAH, SNIP1, ABCG8, GSC, LPL, GLA, TNFRSF1A, TMEM67, NDUFAF1, DYNC2I2, EWSR1, COL6A1, DGUOK, SCN11A, APC, FOXP3,
RAG2, MT-TS1, VHL, GATA2, CD79A, FMR1, SARS2, MOGS, ABCB11, FOXRED1, PRKCSH, CASR, SLC26A3, LRBA, MT-TF, ARID1B, NME1, MVK, PTPN3, MYH8, HGSNAT, CRLF1, BLM, ATP8B1, SIX3,
DHCR7, PCCB, PDSS2, DNMT3B, PEX11B, DNASE1L3, CTCF, NF1, PTCH1, FAT4, BIN1, UFD1, SOX2, PHKB, CHRNA1, ELP1, RFX6, OFD1, B3GLCT, C5, CA12, MOCS1, ASCL1, HBB, NCF4,
CYP7B1, EDN3, ATP7A, WFS1, CD40LG, ARID1A, TCF4, RIT1, COMT, WDR19, LMNB1, GALT, ABCB4, TET2, AGA, KRAS, SLC5A1, GTF2IRD1, CHRM3, CR2, IYD, MT-ND1, TSEN54, DYNC2H1, NBN,
BIRC3, CC2D2A, IL23R, SAR1B, BOLA3, SDHA, RFXAP, LCK, APP, MMP1, MT-TQ, MRPL3, SPINT2, PIGT, LBR, NFU1, MT-ND6, CBS, ITCH, LYRM4, PLEC, ITGA6, NEUROG3, DBT, NDUFV2,
PPOX, KDM6A, DPM2, TPM2, ATP6V0A4, SUCLA2, SH3BP2, SLC25A15, RNASEH2A, NDUFAF2, LRP5, COL11A1, SMC3, NDUFS2, PEX16, CREBBP, CPOX, NDUFAF3, IRF5, PTPRC, KIAA0319L, BMPR1A, COG6, CTNNB1, SLC5A5,
ALG11, MLH1, RARS2, ACTG2, IL2RG, OTC, ALG3, PTEN, LIMK1, MMAA, PEX13, SLC26A4, PCSK1, BCS1L, PANK2, MSH6, SALL1, SOX11, ORC1, AK2, GFM1, PQBP1, ACTB, MLX, DNM1L,
TTR, SCARB2, SEMA3E, SERAC1, RAB3GAP2, AQP2, NDUFAF4, NDUFS4, SLCO1B3, SKIC2, TGFBR2, GDNF, CHRNE, NDUFS6, VDR, MT-ND4, CDKL5, PEX26, TRIP11, PEX2, MPV17, SLC46A1, GK, NKX2-5, MBD5,
KCNQ2, SMARCA4, MNX1, CLEC7A, SEC63, TREH, TPO, CTNS, HIRA, NOD2, SLC2A2, BCKDHB, MPL, CPT1A, COL7A1, CAV1, GALC, GNE, PRTN3, NAGLU, FKRP, DGAT1, SLC52A3, FARS2, PRDM16,
SLC6A3, LHX4, SLC10A2, HADH, RAPSN, EXOSC3, BTD, MT-TK, RHBDF2, MT-TL1, COG4, COL1A1, ARG1, ORC6, LIPA, STT3B, BRCA1, AVP, MT-CO1, PMS1, ELANE, PEX19, NLRP3, ATP6V0A2, DDIT3,
PEX5, PRSS1, EIF4A3, FOXP1, SMARCB1, GTF2I, PCCA, JAK3, CYP27A1, DUOXA2, ADAM17, TNF, KCNAB2, PSAP, CPT2, PTPN11, MT-TE, FLII, PEX10, ABCG5, GMPPA, SLC26A2, SCNN1G, KRT8, NUBPL,
NDN, ARX, MT-CO3, STK11, TMCO1, PIGV, GCDH, MT-ND5, SLC12A1, MT-TH, GJC2, F12, KANSL1, MED17, TG, ORC4, PAH, ACP2, IFIH1, IL21R, KRT18, ST3GAL5, C4A, CISD2, COQ9,
HLA-DRB1, AIRE, CCND1, UBE3B, MEN1, SCN10A, SOX3, HSD3B7, PLA2G6, PEX3, FGFR1, ACSF3, NPHS1, HSD17B4, VPS13B, TSPYL1, NDUFB3, SLC9A6, MIF, PNPO, SMARCE1, CDC6, SLC40A1, HSPD1, MLH3,
CLDN16, MMAB, SI, NRAS, POU6F2, DYNC2I1, BMPER, STAC3, IL7R, IDS, RPS6KA3, IL12RB2, SKI, HPS1, ZEB2, PROKR2, CD79B, SKIC3, CASK, KRT14, RAG1, MTO1, NDUFS3, PAX8, CARD9,
SLC16A2, TSC2, CCN2, MRPS16, EPOR, SDHC, IL10, NECAP1, COL6A2, POU1F1, MT-TW, CTLA4, IFT80, AVPR2, ZC4H2, ECM1, PEX1, NDUFA1, CHRNB1, SLC6A8, TSC1, RAB27A, SLC22A5, MED12, IGLL1,
HLA-B, POLG2, RMND1, COL11A2, COLQ, SCNN1B, KMT2A, CYP11B2, CD3D, LMBRD1, MYO5B, TRAF3IP2, SLC37A4, DDOST, ETFDH, DDC, ATRX, MLYCD, CYP27B1, MTR, FTL, TCF3, ERLIN2, MALT1, TSHR,
ACADVL, VANGL1, CNTN1, RRM2B, GALE, CAVIN1, PHOX2B, ETFA, KCNJ1, LRRC8A, ABCC2, ECE1, PEX14, AP1S1, PORCN, ACADS, ASS1, TBX1, AKR1D1, VRK1, LIFR, NRTN, IL12B, ATM, SLC39A4,
SERPING1, TGFB1, SAMHD1, CLCF1, TSHB, ADNP, ICOS, MT-TS2, PUF60, SOX10, IL2RA, TRH, ALS2, ETFB, RECQL4, MMADHC, RFC2, SDHB, GNAQ, BUB1B, PIK3R1, NRXN1, SGSH, HEXB, SCNN1A,
DHFR, UBE3A, FERMT1, TRHR, THRA, NDUFV1, ASL, NALCN, STAT1, WAS, SDHD, PEX6, DCHS1, TREX1, FOXG1, DUOX2, COX4I2, IFT140, PRRT2, F5, ADA, POLG, MAP2K2, SNX10, WT1,
CHST14, RPGRIP1L, LRRFIP2, PMS2, H19, DDHD2, ALDOB, MOCS2, ZAP70, SLC7A7, NDUFA11, INPPL1, BRAF, TLR4, DCLRE1C, LIAS, SNRPN, MPI, HMBS, ELN, FLNA, IL17RA, HPRT1, ABCD3, TBL2,
GABRD, CHD7, CHRND, MCM6, VPS13A, TNFRSF13B, CCR6, DES, DPYS, SMAD4, NDUFB9, ALPL, FUS, ASNS, MUSK, TTC21B, RAI1, MCCC1, MYD88, PRNP, MAGEL2, A2ML1, KRT5, TCN2, NR3C2,
CDT1, SMPD1, BLNK, PTPN22, IGHV4-34, PSAT1, NLRP12, SLC12A3, ASPA, HLA-DPB1, OCRL, JAK2, KIT, STAT4, SELENON, SPINK1, POMK, RAF1, HDAC8, CD96, SCN2A, ASXL1, PDGFRA, PEX12, KAT6B,
CYP24A1, SCN9A, GNPTAB, NDUFS1, ARVCF, KCNQ3, IVD, INPP5E, WNK1, D2HGDH, BCKDHA, G6PC1, STT3A, MMUT, KMT2D, EDNRA, SOS1, CLIP2, CHAT, IFT122, SLC52A2, HRAS, HPSE2, DST, IFT172,
EDNRB, HESX1, SRCAP, COL6A3, RYR1, MGME1, ABCD4, IGHMBP2, LCT, ACADM, LAMA2, HSPG2, EFTUD2, MSH2, ANKRD11, PTS, BAZ1B, KCNK9, MECP2, IDH1, SLC25A1, IKBKB, RET, CASP8, CD247,
HLCS

Set: abdominal symptom
Link: http://compbio.charite.de/hpoweb/showterm?id=HP:0011458
